Gene set: amp-activated
Species: Homo sapiens
Database: Harmonizome dataset Phosphosite Textmining Biological Term Annotations
Set type: biological term
Association: protein-biological term associations by occurrence of biological term in abstracts of publications describing phosphosite on protein
Measurement: association by text-mining

Genes (141):
- LCK (LCK proto-oncogene, Src family tyrosine kinase)
- GFPT1 (glutamine--fructose-6-phosphate transaminase 1)
- GSK3A (glycogen synthase kinase 3 alpha)
- CTBP1 (C-terminal binding protein 1)
- TNNI3 (troponin I3, cardiac type)
- EIF4E (eukaryotic translation initiation factor 4E)
- ZNF692 (zinc finger protein 692)
- STAT3 (signal transducer and activator of transcription 3)
- H2BC3 (H2B clustered histone 3)
- NOS3 (nitric oxide synthase 3)
- STK39 (serine/threonine kinase 39)
- CSNK1E (casein kinase 1 epsilon)
- IKBKB (inhibitor of nuclear factor kappa B kinase subunit beta)
- SIK3 (SIK family kinase 3)
- RRN3 (RNA polymerase I transcription factor RRN3)
- FOXO4 (forkhead box O4)
- PRKAA2 (protein kinase AMP-activated catalytic subunit alpha 2)
- BCL2 (BCL2 apoptosis regulator)
- LEPR (leptin receptor)
- PRKAB2 (protein kinase AMP-activated non-catalytic subunit beta 2)
- PFKFB2 (6-phosphofructo-2-kinase/fructose-2,6-biphosphatase 2)
- KCNMA1 (potassium calcium-activated channel subfamily M alpha 1)
- JUN (Jun proto-oncogene, AP-1 transcription factor subunit)
- RPTOR (regulatory associated protein of MTOR complex 1)
- JAK2 (Janus kinase 2)
- PIKFYVE (phosphoinositide kinase, FYVE-type zinc finger containing)
- NR2C2 (nuclear receptor subfamily 2 group C member 2)
- PXN (paxillin)
- CDKN1B (cyclin dependent kinase inhibitor 1B)
- PRKAB1 (protein kinase AMP-activated non-catalytic subunit beta 1)
- MAP4 (microtubule associated protein 4)
- TRPC3 (transient receptor potential cation channel subfamily C member 3)
- EEF2K (eukaryotic elongation factor 2 kinase)
- EEF2 (eukaryotic translation elongation factor 2)
- MAPK3 (mitogen-activated protein kinase 3)
- BAD (BCL2 associated agonist of cell death)
- CAMK2G (calcium/calmodulin dependent protein kinase II gamma)
- SRC (SRC proto-oncogene, non-receptor tyrosine kinase)
- CHUK (component of inhibitor of nuclear factor kappa B kinase complex)
- INSR (insulin receptor)
- EP300 (EP300 lysine acetyltransferase)
- PRKACA (protein kinase cAMP-activated catalytic subunit alpha)
- CRTC2 (CREB regulated transcription coactivator 2)
- PDPK1 (3-phosphoinositide dependent protein kinase 1)
- CAMK2A (calcium/calmodulin dependent protein kinase II alpha)
- TBC1D4 (TBC1 domain family member 4)
- NUAK1 (NUAK family kinase 1)
- PPARGC1A (PPARG coactivator 1 alpha)
- GBF1 (golgi brefeldin A resistant guanine nucleotide exchange factor 1)
- MAPK1 (mitogen-activated protein kinase 1)
- ZAP70 (zeta chain of T cell receptor associated protein kinase 70)
- FOXO3 (forkhead box O3)
- PFKFB1 (6-phosphofructo-2-kinase/fructose-2,6-biphosphatase 1)
- HAS2 (hyaluronan synthase 2)
- IRS1 (insulin receptor substrate 1)
- MARK2 (microtubule affinity regulating kinase 2)
- ACACA (acetyl-CoA carboxylase alpha)
- CAMK2D (calcium/calmodulin dependent protein kinase II delta)
- CAMK1 (calcium/calmodulin dependent protein kinase I)
- RPS6KB1 (ribosomal protein S6 kinase B1)
- EIF2S1 (eukaryotic translation initiation factor 2 subunit alpha)
- MAPT (microtubule associated protein tau)
- CASP6 (caspase 6)
- BRSK2 (BR serine/threonine kinase 2)
- RB1 (RB transcriptional corepressor 1)
- SIK1 (salt inducible kinase 1)
- CTNNB1 (catenin beta 1)
- RAF1 (Raf-1 proto-oncogene, serine/threonine kinase)
- HDAC5 (histone deacetylase 5)
- KLC1 (kinesin light chain 1)
- GYS1 (glycogen synthase 1)
- TXN (thioredoxin)
- NEDD4L (NEDD4 like E3 ubiquitin protein ligase)
- PRKCZ (protein kinase C zeta)
- MAP3K7 (mitogen-activated protein kinase kinase kinase 7)
- SYK (spleen associated tyrosine kinase)
- ULK1 (unc-51 like autophagy activating kinase 1)
- PRKAA1 (protein kinase AMP-activated catalytic subunit alpha 1)
- FOXO1 (forkhead box O1)
- HNF4A (hepatocyte nuclear factor 4 alpha)
- CAMK2B (calcium/calmodulin dependent protein kinase II beta)
- EPM2A (EPM2A glucan phosphatase, laforin)
- GABBR2 (gamma-aminobutyric acid type B receptor subunit 2)
- ATP6V1A (ATPase H+ transporting V1 subunit A)
- RPS6 (ribosomal protein S6)
- MAPK8 (mitogen-activated protein kinase 8)
- GSK3B (glycogen synthase kinase 3 beta)
- PPARA (peroxisome proliferator activated receptor alpha)
- KCNB1 (potassium voltage-gated channel subfamily B member 1)
- LIPE (lipase E, hormone sensitive type)
- STK11 (serine/threonine kinase 11)
- PIP5K1B (phosphatidylinositol-4-phosphate 5-kinase type 1 beta)
- TP53 (tumor protein p53)
- SLC12A2 (solute carrier family 12 member 2)
- SIRT1 (sirtuin 1)
- CDX2 (caudal type homeobox 2)
- TSC2 (TSC complex subunit 2)
- TFAP2A (transcription factor AP-2 alpha)
- KCNJ11 (potassium inwardly rectifying channel subfamily J member 11)
- PLD1 (phospholipase D1)
- ACACB (acetyl-CoA carboxylase beta)
- VASP (vasodilator stimulated phosphoprotein)
- ATM (ATM serine/threonine kinase)
- KPNA2 (karyopherin subunit alpha 2)
- MAP3K5 (mitogen-activated protein kinase kinase kinase 5)
- EIF4EBP1 (eukaryotic translation initiation factor 4E binding protein 1)
- IPMK (inositol polyphosphate multikinase)
- PPP1R3C (protein phosphatase 1 regulatory subunit 3C)
- TBC1D1 (TBC1 domain family member 1)
- PFKFB3 (6-phosphofructo-2-kinase/fructose-2,6-biphosphatase 3)
- MLXIPL (MLX interacting protein like)
- MED1 (mediator complex subunit 1)
- SREBF1 (sterol regulatory element binding transcription factor 1)
- PRKD1 (protein kinase D1)
- HMGCR (3-hydroxy-3-methylglutaryl-CoA reductase)
- RHEB (Ras homolog, mTORC1 binding)
- RAG1 (recombination activating 1)
- NOS1 (nitric oxide synthase 1)
- MARK1 (microtubule affinity regulating kinase 1)
- PLK1 (polo like kinase 1)
- SLC12A1 (solute carrier family 12 member 1)
- PPP1R12A (protein phosphatase 1 regulatory subunit 12A)
- CRY1 (cryptochrome circadian regulator 1)
- ATF1 (activating transcription factor 1)
- PPP1R12C (protein phosphatase 1 regulatory subunit 12C)
- BCL2L1 (BCL2 like 1)
- AKT1 (AKT serine/threonine kinase 1)
- BRSK1 (BR serine/threonine kinase 1)
- CFTR (CF transmembrane conductance regulator)
- SIK2 (salt inducible kinase 2)
- NME1 (NME/NM23 nucleoside diphosphate kinase 1)
- H2BC15 (H2B clustered histone 15)
- PTK2 (protein tyrosine kinase 2)
- LAT (linker for activation of T cells)
- MYL12B (myosin light chain 12B)
- PARP1 (poly(ADP-ribose) polymerase 1)
- MAPKAPK5 (MAPK activated protein kinase 5)
- CREB1 (cAMP responsive element binding protein 1)
- MAPK14 (mitogen-activated protein kinase 14)
- MTOR (mechanistic target of rapamycin kinase)
- APPL1 (adaptor protein, phosphotyrosine interacting with PH domain and leucine zipper 1)
